Relations of Homo sapiens RHBDL1 in MSigDB transcription factor motif sets, through Pathway Commons

RHBDL1 has its expression controlled by TCF3; TFCP2.